Organism: Mus musculus
Source: Enrichr library MGI Mammalian Phenotype 2017
Set type: genes associated with a phenotype

Genes (9):
Cxcl13, Ikzf1, Lta, Ltb, Map3k14, Nfkb1, Nfkb2, Tnf, Tox

Set: MP:0009622 absent inguinal lymph nodes
